CBX2 (chromobox 2)
Homo sapiens, ChEA3, ReMap ChIP-seq library

Content: genes near the strongest ChIP-seq peaks of the factor, merged over experiments

Putative targets (1441):
CEP295NL LINC00895 TIMP2 MAN1C1 LAMC3 DPYSL5 CASZ1 RNA5SP298 ATP6V1C2 RNU6-1247P LINC01624 AIF1L RNU7-138P RSPO1 RNY4P20 TNRC6A RNU6-132P RNU6-180P SCAT1 SPATS1 ESRP1 RN7SKP276 MIR4288 HOXD10 SKAP1-AS1
CCDC40 HOXD9 HOXD11 TBC1D16 SLC45A1 PRAC1 PRAC2 MIR3185 NCMAP RNA5SP259 RNA5SP183 HOXD12 HOXD8 CLPSL1 RIPK4 CLPSL2 FIBCD1 WDR93 PEX11A PALD1 FZD3 RNU6-991P SLC38A9 HOXB13 HOXD3
HOXD-AS2 CHD7 LEMD1-AS1 FBXO16 HOXD13 FRMPD1 MIR10B HOXD4 LINC01180 UNCX RN7SKP268 CCDC110 RNU6-1152P PDE9A CARD14 KIFC3 ADCY9 RNU1-80P RN7SL771P MIR511 GNL2 CABLES1 DENND2C KLHDC8A MEIOC
PCSK6 KRTDAP OCLN GATA3-AS1 GATA3 EVX2 RNA5SP482 FAM131B HCK FAM120B OSTM1 ANK1 NR2E1 SLC41A2 MT4 CLPS LINC02436 ARHGEF7-IT1 MT1X KIAA1549 RNU1-47P FAM178B CLEC2L INAVA RN7SKP171
FAM43B MT1H IRF4 MT1G RN7SL280P LINC01558 NKX2-5 ATP11AUN MT1F RNU6-460P MIR6814 GPR25 LUARIS MT1B ATF3 RNA5SP211 RCAN3 ARHGEF7-AS2 PMM2 SOBP NODAL HSBP1 BBS2 LINC01305 CLDN5
ARHGEF7 RNU6-300P FXYD6-FXYD2 IGLV4-69 NLRC5 FXYD6 YPEL1 MIR1203 IGLV8-61 CRISPLD2 MRC1 RNU6-888P MT1A MEF2C-AS2 AZIN1 POPDC1-AS1 POPDC1 ARHGEF7-AS1 ZBTB18 SLC25A18 SIM2 MIR4429 AKAP12 HAGLROS MIR9-2HG
RN7SL125P RNU6-933P DNAH17 HAND1 PLIN1 LHFPL5 KIAA0087 CUEDC1 UMODL1 MT1M RN7SL616P LINC01567 C16orf96 LINC01749 DGCR5 BHLHE23 RNU5D-2P DMKN POU4F3 IGDCC3 RN7SKP94 RNU6-847P MIR4714 BCO1 PTGIS
RNA5SP84 RN7SL451P DNAH2 TFF3 LINC01740 RNU6-724P MIR153-2 MT1E DSP SEPTIN5 LBX1 LBX1-AS1 AARS2 BARHL1 RNU7-174P GPR155 HMCN2 KLRG2 IFFO2 NTNG2 RNY1P1 TAF1C MIR6131 CFAP74 RNU6-204P
MIR5687 UMODL1-AS1 GAA KNDC1 ADAD2 ROPN1L HOXA-AS2 HOXA2 MIR9-2 TMC2 CDA TACC1 EIF4A3 KLF14 PROK2 PLPP1 KRT222 LINC01165 RNU2-13P LINC01668 EN2 VIPR2 RNA5SP85 MYPN ULBP3
RNA5SP301 RN7SL454P TCP11 IGLV2-33 ADARB1 HOXC12 RNU6-193P PXDC1 CD6 GRAMD2A GATA6-AS1 CERNA1 SNX31 LINC01511 GATA6 NRG2 PPP1R13B TDRD10 PPP1R13B-DT LINC01973 SHE LINC01979 ANKRD33B DENND3 OSTM1-AS1
VSNL1 SP9 LINC01586 IGLV3-32 RN7SL278P B4GALNT3 HOXA1 WNT8A RNU6-1175P LINC02584 SMAD9 IL17RD HOTAIRM1 FEM1B NKAIN1 MIR6888 RNU6-844P ANO1 CLN6 PAX7 LINC01694 EFR3B MIR5699 CLMB LINC01671
BMERB1 PBX3 HOXC13-AS ETV7 LINC01978 CRACD HOXC13 HOXD1 TTLL6 RN7SL756P CDC5L MIR7704 PURA RNF220 GJC1 ALDH3B2 HAGLR CPN2 TAGAP ZIC5 RNF212 MALINC1 IGLV10-54 ZPBP2 PNMA2
NEUROG2 DPYSL2 CGNL1 ADCYAP1 LINC00554 TMEM186 MIR1179 RNU1-88P RNY4P24 WNT4 PNMA8A GNB5 LRRC15 LINC02054 RN7SL856P KIF26B-AS1 MRGPRF-AS1 RN7SKP299 KRTAP5-6 IKZF3 DENND11 ZNF608 RNA5SP161 PICSAR RBM47
RN7SL843P FBXO43 LHX5 NUP214 MRGPRF POLR2K SPAG1 CECR2 SPACA9 LHX5-AS1 PKD1L2 RN7SL148P FRMD5 OR4D1 ENAH AMPD1 LINC02299 PANDAR GP1BB TPH1 VWA5B2 RN7SL149P PARD3-DT LINC01120 SYTL3
IGF1R RN7SL60P RNA5SP112 AK8 HOXC11 GARIN4 ATP2C2 RRAS2 PPL PARD3 IGLV4-60 CDKN1A ZIC2 WEE2 EIF4E3 CLCN1 QPCT SMAD9-IT1 GPR27 FAM99B PRDM13 RNU6-1181P SLC2A8 SLC18A2 HTR3B
COL2A1 KIF26B ERICH5 RNA5SP250 GABRD FAM240A PITRM1 TRERF1 HOTAIR FGF9 DRGX RNU1-55P SLC23A2 MIR4306 GFPT2 TTBK1 NME5 CFAP298-TCP10L BMP6 RNU6-881P MIR7-2 RN7SL271P SEC14L5 MT2A FLT3
LINC01486 MCF2L MIR5691 TNFRSF9 CHGB LINC01839 ZNF536 QRFP LRRC14B UBTD2 PDYN-AS1 RN7SL432P TBCA EBF4 CLDN23 RGS12 FBXO3-DT RN7SL832P RNU6-178P EBNA1BP2 SYPL2 TMEM125 ZYX COLQ RNU6-92P
NTSR1 FLT4 FBXO3 MT3 NIPAL4 ZC3H12D C1orf210 PAX6 RN7SL359P TAT CALCOCO1 ARX GREB1 S100A10 MYO1H NCR2 RNU7-74P RNU6-702P CCNQ LHX4 TDRD1 LINC00029 NOL10 MIR548AA2 LINC01079
CLPTM1L TMEM181 DIP2C-AS1 RNU7-81P RN7SL110P MYO5A CHCHD3 SLC15A3 IRAG2 MOS GATA4 HRCT1 FAM99A RNU6-704P LINC01634 RPS6KA2-IT1 LINC02035 GCM1 LDLRAD3 RAB39A IGLV11-55 PRRG4 PNOC RNA5SP101 OVOL2
SLC35F2 LINC01056 SWINGN ACP7 MIR5591 PSTPIP1 PAUPAR BARHL2 TPM1 GRHL3 VGLL4 LIMS2 CLUL1 PNMA8B LINC01548 EFNB3 MIR6892 TERT KBTBD11 CELSR1 ATOH7 RGS22 RNA5SP490 LINC00686 PLA2G4D
RNU6-20P MAP7 DLL1 PRKCE GNAZ SMO IGIP LHX2 RAMP1 RNF186 TCP10L RSPH14 NUGGC DUSP9 MYOM2 RAB36 MSX1 MIR4285 IL6R-AS1 HRK SBSN MIR4418 HLA-DMB DDX4 SRRM1
DNAH17-AS1 CAMTA1-DT HOXA13 ZMYND15 FOXD1 FOXD1-AS1 CXCL16 KLB MIR17HG RNU7-63P CDIP1 PPP1R36 NCOA2 VPREB1 CACNG4 LINC01385 LINC00200 TCERG1 ACTA1 TNFRSF10C PRDM2 VAMP3 KIF25-AS1 PI16 RNU6-464P
BLACAT1 TLX1 PKD1L3 CFAP96 USP41P PAX5 TLX1NB FHL1 RNU7-121P SLC9A3 CAMTA1 TPST1 FFAR2 SMARCE1 HOTTIP DNAAF1 RNU7-25P FBP1 HSDL1 ELOVL2-AS1 CCND2 LINC01672 HOXA-AS3 TOMM5 KIF25
UFSP2 RNU6-1304P MED10 ZNF74 RNU6-612P ELOVL2 MIR17 CDC20B MIR18A LINC00368 MIR19A CPA1 UBE2E1 DPY19L4 MIR20A DYNLT1 MIR19B1 KIAA0319 KLF18 SPAAR MIR92A1 RNU6-63P PELI2 RN7SKP146 DRC5
HOXA4 LRRC36 LINC02222 GLIPR2 KCTD19 RNU6-70P TERB1 IL6R GSX2 WHRN ISLR MRGPRD CAMK1D LGALS3BP OR13J1 PAK4 RN7SKP22 CA6 MACROH2A2 RNU6-703P HNF4A MIR449C ANKH MICAL3 CABP1
LINC00242 NOPCHAP1 SLC13A2 DACT1 PLEKHA6 NXN TMEM266 NRG4 MIR6068 RNU6-1191P MIR4457 UBE2E1-AS1 GUCY2D R3HDML RNU6-1272P TNFRSF10D ERRFI1 C1QTNF1 CCND2-AS1 LINC00322 LINC01389 C1QTNF1-AS1 RN7SKP202 MRPL36 PHLDA3
BECN2 NDUFS6 TBC1D8-AS1 ATCAY JPH2 PNLDC1 RN7SL794P NELFCD TNFRSF11A RAB11FIP5 CFAP77 SLC39A14 CCDC186 OR6B3 MIR2110 CCNE1 ZNF343 KIRREL2 TRIM71 DMRTB1 TMEM176A CD247 KLF17 EFHD1 EPCIP
RNU6-939P CHRNA9 IRF5 RPL30 CNPY1 FOXD3-AS1 FBLN5 LINC01150 TINAGL1 NOL11 NKX2-3 THSD1 WFDC1 TMEFF2 IGLV6-57 BATF3 EID2 NPFFR1 BCDIN3D ABHD12B LINC02905 MEOX1 VDR ABTB2 RN7SL674P
MYBL1 FOXD3 HOXC10 TBC1D1 JPH3 OTP RD3L ROPN1L-AS1 RN7SL479P TMEM176B LINC01475 CLYBL-AS1 CCM2L CPXM1 PODXL RNU6-369P RNU6-887P HOXC-AS3 GJA3 DDX52 RNA5SP330 LINC01679 SLC17A2 MIR449B TCF7L2
MIR449A GAN C3orf70 DBX1 RNY1P11 RNU1-123P CHRD CETN1 BNIP5 CCDC182 PRELID3B AVPR1B SNORA72 MIR4456 GTF3A RNU6ATAC20P NPTX1 SYNPO KRT24 MEGF11 EFCAB3 PRRX2-AS1 TULP1 FOXE3 LINC00334
SALL3 MIR4270 OLIG1 TMCO4 EML6 PLAC9 LINC00466 PPY RAD51AP2 SEL1L3 FJX1 MDGA1 TPM1-AS TM4SF5 CIDEA ATP2C2-AS1 ACY3 PDCD5 MED11 SLC7A9 CETP LHX9 SMC1B RIBC2 RN7SKP118
ABCF3 WNT8B AEN ACOXL TGM7 ZBTB8B CCDC89 VASH2 GSAP ELP3 RN7SL234P HLA-DOA NAGPA-AS1 MPV17L CECR9 LINC00628 RNU2-71P LINC00574 UNC5B-AS1 SLC26A8 CAPZA2 C1orf185 LINC01896 CREBZF LINC02124
LINC00165 MNX1-AS1 ZFR2 THPO ETV5 UNC5B MIR378B LINC01276 PLAG1 RNU1-84P OTX2-AS1 MNX1 ZBTB21 DTNB NRCAM ZNF521 CCN5 CHCHD7 LINC01686 TAT-AS1 MSI1 HTR1D MLEC INSIG1 OTX2
LINC01574 IP6K3 MIR650 EID2B TFF2 IGLV2-8 RNU7-52P HCRTR1 MAP4K5 RNA5SP481 GAPDHS POPDC3 IFNLR1 FBP2 GTPBP4 RNU1-132P MIR135B MIR6071 AHNAK2 RNF125 APOA5 MLYCD INPP5A VRTN ABCD4
WNT16 TPPP3 NEK3 PYY ASIP RNU7-176P ZNF19 HIGD1B RCN2 NAGS RNU6-225P ZNF295-AS1 LINC01904 RNU6-108P HERPUD1 MMP28 CANT1 ARHGAP10 SERPING1 LINC02176 PITPNC1 CCDC73 HSPA2 DMAP1 SLC5A10
PAX2 EPHX4 MDFI IRF8 FAM50B SMIM20 SHH IGFBPL1 OR4D2 LINC00163 HOXA11 IGLV3-9 HES2 USF2 HAMP CALCOCO2 ESPN LINC02909 PAK1 HOXC6 MUC20 FAM107B HOXA11-AS FRZB ARMC12
EPHA10 TNNT3 C2orf72 DNPH1 LINC02213 CLDN14 SNRNP48 GNAS CSF1R RNU4-83P TTF1 HELT CYP11A1 SERGEF MIR1224 MIR7160 LINC01187 CCDC43 LINC00452 MEIOB CYP27C1 LINC00254 FOXL1 RNU1-82P C1orf216
TSPAN33 CLYBL-AS2 RNU6-1061P MIR1471 RN7SKP83 UMPS WIPI1 TIE1 RN7SL491P GNAS-AS1 HEY2 SIM1 F3 RN7SL646P ATXN7L2 RN7SL203P SLIT1-AS1 TNNI1 ZSWIM6 SYNDIG1L LINC02255 MIR196A2 HIVEP2 LAMC1 UBE2Q1-AS1
SCML4 TM9SF4 RAPGEF1 CCL22 MESP1 C3orf80 BTBD9-AS1 OSER1 MAG UBE2QL1 IL12A-AS1 OSER1-DT KIF1B ELFN1-AS1 CEP112 LINC00424 RBBP6 HDAC4 LINC01736 PARK7 ARHGAP8 PSMB2 DLGAP4 PDSS2 EMX1
SLC22A11 LINC00567 MYOZ3 SFMBT2 KCP EMX2 MIR554 FOXC2-AS1 TRMT10B MIR596 TUFT1 LINC01664 LINC02012 MIR6887 FXYD3 CYP1A1 HCG25 SCD5 NADK2 DYNC1LI2 ANP32A TMEM121B TGFA FOXC2 MYH11
FAM41C ERICH1 RAB44 B3GALNT2 ADCK2 LARP4B ACACB LINC01976 NSMCE3 FNDC7 ANKRD29 CHST6 SLC9A3-AS1 IGLV3-10 RN7SL122P YPEL5 CLBA1 CBR3 DLGAP2 RHEX ADPGK CCDC63 LINC01639 MPPED1 SH2B2
LDHAL6A NEURL1 RNU6-1148P PCDH1 HOXA10 CRYBG1 DPP9 ACOT7 DHODH C1orf53 PLA2G4E LINC02116 ZMYND11 SEC13 SCN2B MIR544B SBK1 SDR42E2 RN7SL121P LINC01551 SLIT1 RN7SL837P EMX2OS EXTL3-AS1 RN7SL187P
FAIM2 BRAF LINC01029 CTSD PRKD3 MIR3667HG LINC02212 VDAC1 DUSP22 MRPS23 ITGB2-AS1 COLEC12 PIGA CCNC FAM87A MNX1-AS2 ZPR1 MAPK14 MIR1915HG MIR1915 RN7SL33P DUSP15 TTLL9 LINC02282 C19orf12
PPARG APOA4 ECT2L LINC01396 BRD2 DENND2A DNAJC5G SLC28A1 MIR3145 HLA-DMA UQCC2 GPNMB RPP25 KRTAP5-5 ANKRD33 MED29 HOXC9 SLC30A3 TBX21 RN7SL461P PAF1 PLEKHG3 LRRC3 LPIN1 LRRC3-DT
MARVELD3 SCAMP5 RNU6-1204P GLCE MIR615 EML1 MIR9-3 SLC22A7 LCMT2 LINC02907 CHN1 CIMIP2C MIR34AHG LACTBL1 MAP3K20 MAPDA SCGB1D1 CMTM7 TBX5-AS1 RNU6ATAC41P MIR6774 GRIK4 TBX5 LRP3 LEMD1
OTOF IGFLR1 ALDH1B1 PRAME PDZD4 TMEM18 LINC00454 ZNF428 NTSR2 MMP24 RNU4-6P STRA8 HEBP2 SYT8 GDF7 LINC00556 CELF3 SPSB1 HOXC5 CISTR PLXNA2 MIR4252 PDIA6 PSENEN ZFP36
HOXA5 LGI3 RASSF2 U2AF1L4 SFTPC TRIM54 TUBGCP3 RN7SL520P VXN STK17A PAPOLA PRRX2 RGS9 LINC01072 LINC02575 SPESP1 GCSH CCDC187 LINC00557 F10 PROK1 E2F6 IL34 ADPGK-AS1 HOXC-AS2
NR4A3 LNCTAM34A RNU6-745P AKR1E2 TDRD9 RPL31 LIN37 LINC02102 NAA20 LINC01181 EVL IGLV2-18 GLB1L3 LPCAT1 LMF1-AS1 ARHGEF10 CX3CL1 CEP41 F10-AS1 SLC37A3 CEP164 ATP5MJ PRODH2 PROSER2 EXOC4
MPZL2 ZDBF2 POMC MAP6 IGFL1 HOXA9 FOXB1 HPN-AS1 LINC01397 TOP3B BCL11A LINC01840 EBF1 MMP25 LMF1 NOP56 RNU6-263P ATP11A RAB12 FARP1-AS1 MUL1 CDON MND1 LSR TCF21
C1QL1 RAB19 SFTA3 RNU6-651P MIR1292 TARID MIR298 SLC19A1 RBBP7 MTUS2-AS1 F7 TEAD3 MIR296 HERC4 APLP1 CCDC13-AS1 WDR88 SOX8 BMP1 GOLGA6D VSX2 BCL11B GOLGA6C DNAH12 IFITM10
PURG BICDL2 C1orf198 WRN ANKRD34B MIR9-3HG RNU6-1092P PRKCZ-AS1 UBE2Q1 GPR17 RRAGD KCNG4 IGLV3-16 BACE1 SNORD110 FXYD1 SMIM28 LINC00928 LINC02202 EVX1 LINC00112 CIROZ CD24 MCF2L-AS1 MRPL18
FAXC SNCG RN7SL569P PCBD1 SHCBP1L MORN1 TCP1 KRT27 GNG4 RN7SKP39 RER1 PGPEP1L LINC02381 SNORA51 KCNG2 CRNKL1 ELK3 MIR4530 RNU6-414P KDM4A ETV2 KMT2B MYOT CACNA1S LINC00896
TOLLIP-DT SMUG1-AS1 RGS16 STK32C NPTN LDHAL6B GPRIN2 TRPC1 NKX2-6 GOLGA7 MCIDAS LRRC27 CCN6 RHBDL3 TOLLIP HS1BP3 FOXE1 FHAD1 SPO11 TBX3 CYP1A2 IL22RA1 MANEAL SNORD86 FAM168A
TMEM106C PRAG1 KRT15 FOXD2-AS1 LINC01620 SLC26A11 IGLV2-11 LINC00479 SAMD11 SLC6A4 RBM42 RNA5SP165 RNU5B-1 FITM2 LHX3 NKX6-2 ITGB2 EFCAB9 TRAPPC3L NPHS1 GBX1 MIR548BA RNU6-1122P RNU6-153P COL4A2-AS2
UBALD1 LGI4 MSANTD1 RNA5SP71 SNORD56 RN7SKP190 TMEM255B NUP93 MIR3925 LINC02247 COX6B1 ALX3 DPPA5 SNORD57 RXRA FXYD7 TMEM132B CALHM3 KLHL2 RNU4-80P CFAP61 SERINC2 SLC46A1 FXYD2 EXTL3
RNA5SP200 RN7SKP21 LRP2 TTI2 LINC01564 CTDP1 MAPKAP1 MIR4462 CEACAM21 KRT19 SLC60A2 DESI2 SNORD13 TMEM64 NECAB1 BCLAF1 TMEM151B FOXD2 MKI67 ANGEL1 LRRC74A TRAJ35 TRAJ36 TRAJ34 HOXC-AS1
MIR6070 SLC6A20 SCGB2A1 BCAS2 TENT4A TRAJ33 TEKT5 TRAJ37 GJA4 PGBDF NPC1 RNU6-845P HOXB5 IGLV2-14 TIMM21 KANSL3 TMEM192 TRAJ32 ASB14 TRAJ38 FER1L5 NEIL2 CCDC170 SRBD1 PTCH1
KRTAP5-4 ETNPPL FAM20C TRAJ39 HAUS5 KIF7 TRAJ31 LINC02348 MYBBP1A LINC00114 HOXB4 COX20 SBF2 RN7SKP212 MN1 MAGEF1
